# MP_ABNORMAL_MEGAKARYOCYTE_PROGENITOR_CELL_MORPHOLOGY

Organism: Mus musculus
Source: MSigDB 2026.2.Mm, Mammalian Phenotype Ontology

any structural anomaly of the progenitor cells of the thrombocytic (platelet) line of cells

Members (23):
Abcg5 Arhgap21 Cbfa2t3 Fes Fli1 Foxp3 Gata1 Gata2 Gt(ROSA)26Sor Hprt1 Icam2 Jarid2 Lmo2 Meis1 Mpl Osmr Pgm3 Prdm11 Runx1 Senp1 Trp53 Urah Zfpm1

Exact source: MP:0002413
